Organism: Danio rerio
Source: Gene Ontology annotations
Aspect: molecular function
Evidence codes: IBA biological aspect of ancestor

Genes annotated directly (3):
- cldn10b (claudin 10b): enables, IBA
- cldn10d (claudin 10d): enables, IBA
- cldn19 (claudin 19): enables, IBA

GO term: paracellular tight junction channel activity
Enables size- and charge-selective transport of solutes through a tight junction barrier paracellularly, across the epithelium.
Identifier: GO:0160187
Synonyms: claudin pore
Parent terms: is a transporter activity
